# ZNF644

Organism: Homo sapiens
Source: miEAA, TransmiR Transcription factors precursor

microRNAs (6):
hsa-mir-3921, hsa-mir-342, hsa-mir-4780, hsa-mir-4802, hsa-mir-8083, hsa-mir-5699
